Organism: Mus musculus
Source: RegNetwork

Targets (205):
4921517D22Rik, 4930519G04Rik, 6430571L13Rik, Abca5, Acad8, Adamts18, Adh1, Adissp, AI987944, Ambn, Anapc16, Ankrd22, Arhgap17, Arhgap30, Arhgef28, Arhgef5, Asrgl1, Atp6v1a, AW146154, Bahd1, BC094916, Bcl2a1a, Bcl2a1b, Bcl2a1d, Boc,
Btbd7, Cadm4, Cage1, Camk2n1, Capn13, Ccar1, Cdkn1a, Cep152, Cep63, Cep70, Cfap58, Cgrrf1, Chmp4c, Chst2, Clec1a, Col15a1, Col22a1, Cpeb1, Crtc2, Csnk1a1, Csrp2, Cxcl17, Cyb5r1, Cyhr1, Dcaf10,
Dnase2a, Dok4, Dyrk2, Ei24, Eif3f, Elf4, Elmo2, Ep400, Epc1, Etnk2, Fam120c, Faxc, Fbxo34, Filip1l, Fmod, Gga1, Gigyf1, Gm5084, Gnal, Gpr150, Gpt, Gpx6, Gripap1, Gtf2h5, Hadhb,
Harbi1, Heatr6, Heph, Hnrnpk, Hoxa5, Hsd3b4, Hsd3b5, Ift43, Igf2bp1, Irf9, Isx, Itfg1, Kctd6, Krt25, Lactb2, Lamp2, Lats2, Ldaf1, Lhx8, Lyzl1, Lzic, Map3k12, Marchf6, Marf1, Mark1,
Mepce, Mfap3l, Mier1, Miso1, Mllt6, Mmp14, Mras, Mucl3, Myo6, Naa50, Nedd4l, Nelfe, Nemp1, Neo1, Nr1i3, Omg, Pam, Pan3, Papola, Pcsk7, Pdik1l, Plagl2, Ppp5c, Pramel25, Prkd1,
Prl8a2, Psg18, Pten, Ptp4a2, Ptprd, Pus3, R3hdm2, Rab28, Rasgrf1, Rexo2, Rhod, Rlf, Rnf121, Rsrc2, Rtl3, Sar1b, Saxo6, Scamp5, Sel1l3, Sema6d, Setmar, Sh3tc2, Slc22a4, Slc22a7, Slc29a2,
Slc33a1, Smarcad1, Smarcc2, Smg8, Smim10l2a, Spaca6, Spp1, Srek1ip1, Srl, Srsf7, Ssu2, St6galnac6, St7l, Stat2, Synj2, Sypl1, Taf12, Taf5l, Taf9b, Taok1, Tasp1, Tcn2, Tcp11l2, Tdh, Tesk1,
Thpo, Tm2d3, Tmem150a, Tmem176a, Tmtc1, Tnfrsf12a, Top1, Tox, Trir, Ttc39a, Ttc39b, Tvp23b, Uap1, Ubc, Ubl7, Uchl1, Usp3, Vim, Vldlr, Wac, Xlr, Ylpm1, Ypel3, Ywhaz, Zbtb37,
Zfc3h1, Zfp280d, Zfp326, Zfp385a, Zfp879

Regulator: mmu-miR-105 (microRNA 105)
